# Interferon Gamma, Receptor 1, Deficiency

Organism: Homo sapiens
Source: Rat Genome Database disease ontology annotations
Evidence codes: IAGP association of genotype and phenotype

Genes annotated directly (2):
- IFNGR1 (interferon gamma receptor 1): IAGP from ClinVar PMID:10192386; IAGP from ClinVar PMID:12516030; IAGP from ClinVar PMID:16199547; 1 more
- IFNGR2 (interferon gamma receptor 2): IAGP from ClinVar PMID:16690980

Identifier: DOID:9004697
Synonyms: Interferon Gamma Receptor Deficiency
Parent terms: is a viral infectious disease
